Organism: Macaca mulatta
Source: Gene Ontology annotations
Aspect: biological process
Evidence codes: IBA biological aspect of ancestor; IEA electronic annotation

Genes annotated directly (5):
- MDH1 (malate dehydrogenase 1): involved in, IBA; IEA
- SLC25A12 (solute carrier family 25 member 12): involved in, IBA; IEA
- SLC25A13 (solute carrier family 25 member 13): involved in, IEA; IBA
- SLC25A18 (solute carrier family 25 member 18): involved in, IBA
- SLC25A22 (solute carrier family 25 member 22): involved in, IBA

Genes annotated directly: involved in, IEA (4):
- GOT1 (glutamic-oxaloacetic transaminase 1)
- GOT2 (glutamic-oxaloacetic transaminase 2)
- MDH2 (malate dehydrogenase 2)
- SLC25A11 (solute carrier family 25 member 11)

GO term: malate-aspartate shuttle
The process of transferring reducing equivalents from NADH in the cytosol to the mitochondria via malate. Cytosolic aspartate aminotransferase converts aspartate to oxaloacetate, and cytosolic malate dehydrogenase uses NADH to convert oxaloacetate to malate in the cytosol; the malate-alpha-ketoglutarate carrier then transports the malate into the mitochondria where mitochondrial malate dehydrogenase uses NAD to convert malate back to oxaloacetate; the electrons on the reduced NADH are then available for use in the electron transport chain; mitochondrial aspartate aminotransferase converts oxaloacetate to aspartate, and the glutamate-aspartate carrier transports the aspartate back to the cytosol to complete the cycle.
Identifier: GO:0043490
Synonyms: malate aspartate shuttle; malate/aspartate shuttle; malate:aspartate shuttle
Parent terms: is a NAD+ metabolic process
